# amyotrophic lateral sclerosis type 11

Organism: Rattus norvegicus
Source: Rat Genome Database disease ontology annotations
Evidence codes: ISO sequence orthology

An amyotrophic lateral sclerosis that has material basis in mutation in the FIG4 gene on chromosome 6.

Genes annotated directly (1):
- Fig4 (FIG4 phosphoinositide 5-phosphatase): ISO from CTD; ISO from OMIM; ISO from ClinVar PMID:17572665

Identifier: DOID:0060202
Synonyms: ALS11; amyotrophic lateral sclerosis 11
Parent terms: is a amyotrophic lateral sclerosis
